Gene list: establishment of protein localization (GO:0045184)
Species: Drosophila melanogaster
Database: FlyEnrichr library GO Biological Process GeneRIF
Set type: genes linked to the term through PubMed papers that mention both

Genes (24):
- 192347
- aPKC (atypical protein kinase C)
- baz (bazooka)
- BicD (Bicaudal D)
- Cdc42 (Cell division cycle 42)
- Ced-12 (Ced-12)
- Chc (Clathrin heavy chain)
- cno (canoe)
- dlg1 (discs large 1)
- dsh (dishevelled)
- Egfr (Epidermal growth factor receptor)
- grk (gurken)
- l(2)gl (lethal (2) giant larvae)
- mira (miranda)
- msk (moleskin)
- Nek2 (Nek2)
- nmo (nemo)
- par-6 (par-6)
- Patj (patj)
- pk (prickle)
- Rap1 (Rap1 GTPase)
- Syx1A (Syntaxin 1A)
- Vang (Van Gogh)
- vas (vasa)
